ESRRG (estrogen related receptor gamma)
Homo sapiens, ChEA3 tissue library, heart

Content: genes co-expressed with the factor in samples of this tissue

Co-expressed genes (299):
MEF2A, KRABD2, CHRM2, PPARGC1A, GAS2, MITF, TNNI3K, SORBS2, DENND1B, PLCXD3, CTNNA3, CORIN, CCDC141, PDLIM5, CACNB2, SYDE2, CRPPA, DPF3, CPEB3, ATE1, FILIP1, TRMT9B, POPDC1, PAIP2B, RNF144A,
DAAM1, CYP39A1, SPHKAP, KCNA4, STOX2, ANK2, ZNF704, PPP2R3A, EPM2AIP1, UBR3, NEBL, AKAP6, PPP2R5C, RP11-849F2.7, PLCL2, LDLRAD4, LNX2, LNPEP, ZNF684, TBC1D4, AGL, MLF1, PPP1R12B, TMEM170B, LIN9,
NLGN1, QKI, USP28, RICTOR, LCLAT1, PHACTR3, RBM24, SETDB2, C9orf72, IL1RAPL1, MGAT5, DMD, LPAR3, LIN7A, FBXL17, ZNF680, PLD1, KLHL24, BCL11A, MPDZ, ZNF248, RNF150, HIPK3, ZYG11B, GAB1,
NHLRC2, DPY19L2, PALM2AKAP2, STRIP2, SMYD1, DPY19L2P1, DPY19L1P1, NNT, RAPGEF2, BKGD, PPP1CB, ABHD18, MYLK3, MTERF2, ZNF780B, SFMBT2, TUBE1, PPP1R9A, MTUS2, GPRIN3, CSRNP3, MARCHF6, ZFYVE16, ZNF181, TRAF6,
PTPN20, ZFX, FAM135A, VPS8, HOMER1, APOOL, MTUS1, OPA1, TMEM106B, KATNAL1, DLG2, PLN, SLC25A40, CACNA1C, UNC45B, FAM81A, ZNF776, ZNF429, ARHGAP5, RNPC3, VWA8, ATP8A1, FAM124A, KLF12, PSD3,
PPP1R3B, INPP4B, ELF2, HDAC9, DZIP3, ETV1, TENT5A, TTC33, GABRB1, PIK3R1, NLRC3, ITSN2, AC013461.1, SFMBT1, ZC3H12C, ZNF542P, ZFP3, PRKAA2, FGF12, EFHC2, SNX13, PHACTR1, NDUFAF5, SLC27A6, PLAG1,
HSF2, AGO4, SAMTOR, ADAM23, ARL14EP, RAB9B, LRRTM3, SLK, DOP1A, ITCH, TMEM245, SLC16A14, LPP, NUDT16L2P, PCM1, MYOM1, RIC8B, MTSS1, MRPS30, CFAP418, PCCA, ARHGEF9, FRMD5, ZBTB43, STRN,
ZNF781, KY, WDSUB1, TDRD3, FASTKD1, PROX1, GABRA4, PDE4D, STK33, ZDHHC15, FSD2, FRY, ARMC8, ABCD3, USP46, ACSS3, UBR1, RRAGD, DPH6, LNPK, RP11-119H12.3, PIP5K1B, PNPLA8, KIAA1143, GCNT2,
KIF21A, B3GALNT1, TRPM7, ZNF615, ALS2, AGTPBP1, PPARGC1B, LANCL1, AFG1L, ZNF91, RAVER2, CDKL5, ASXL2, JAK2, TSPAN12, MTR, ERMP1, MFSD8, RASAL2, NCOA2, MTPAP, DRC8, L3MBTL4, NR2C2, COG5,
BTBD8, NUDT13, SP4, PPP2R5A, TRPC1, UFL1, ASB11, PHF10, AMD1P3, ERBB4, ILDR2, CPNE3, FEM1B, MSI2, SLC1A3, ADAM1B, MORC3, PAG1, LYSMD3, H2BC21, TMEM67, SATB1, NCKAP5, FHIT, DGKH,
TRIM23, DYRK1A, ATP1B1, NFIA, SNRNP48, SIPA1L2, APPL1, SLC9C1, ZNF599, CLK4, PTBP2, RNF19A, PPARA, NUDT4, ATF7IP, TARS3, CNOT4, PKP2, ZBTB10, KAT6B, CPEB4, DPY19L2P2, ASCC1, PJA2, FBXO3,
FASTKD2, TNRC6B, DNAJC5G, KIF1B, FHL2, ZNF44, COL21A1, CCSER2, CCDC102B, FAM76A, AP5M1, SAR1B, GUCY1A2, KLHL3, HSDL1, PIBF1, SOS2, POPDC3, SGCB, RHOQ, EFCAB13, ZBTB44, MICAL3, OXR1
